Phenotype: larval ventral multidendritic neuron vdaC
Species: Drosophila melanogaster
Database: FlyBase phenotype annotations (phenotypic class, or the anatomical structure affected)
Description: Larval class II multidendritic neuron with its soma in a relatively posterior and dorsal position in the ventral vdaA-D cluster (Grueber et al., 2003; Orgogozo and Grueber, 2005; Veling et al., 2019). Its axon fasciculates with the segmental nerve (Campos-Ortega and Hartenstein, 1997).
Identifier: FBbt:00002057
Synonyms: vmd2
Parent terms: is a larval segmental nerve sensory neuron; is a larval ventral cluster group multidendritic neuron; is a larval multidendritic class II neuron

Genes whose perturbation gives this phenotype (1):
- insc (inscuteable): insc<22> (increased number) PMID:11171389
